Colon_Huang09_1gene_Hsa-miR-129Data
Homo sapiens, GeneSigDB

Table 4. Hsa-miR-129 expression data in lymph node positive (LNP) and lymph node negative (LNN) groups

Tissue: Colon
Study organism: Human
Platform: miRNA Array
Source paper: PMID 19659786, Table41

Genes (1):
- MIR129-1 (microRNA 129-1)
